microRNA set: GO0008542 visual learning
Species: Mus musculus
Database: miEAA, miRWalk GO mature

microRNAs (39):
- mmu-let-7b-5p
- mmu-let-7d-5p
- mmu-miR-101a-3p
- mmu-miR-101b-3p
- mmu-miR-103-3p
- mmu-miR-124-3p
- mmu-miR-128-3p
- mmu-miR-130a-3p
- mmu-mir-132
- mmu-miR-132-3p
- mmu-miR-135a-5p
- mmu-miR-136-5p
- mmu-miR-137-3p
- mmu-miR-149-5p
- mmu-miR-15a-5p
- mmu-miR-16-5p
- mmu-miR-17-5p
- mmu-miR-181a-5p
- mmu-miR-190a-5p
- mmu-miR-19a-3p
- mmu-miR-19b-3p
- mmu-miR-20a-5p
- mmu-miR-221-3p
- mmu-miR-222-3p
- mmu-miR-223-3p
- mmu-miR-24-3p
- mmu-miR-26a-5p
- mmu-miR-301b-3p
- mmu-miR-30e-5p
- mmu-miR-324-3p
- mmu-miR-340-5p
- mmu-miR-34b-5p
- mmu-miR-362-5p
- mmu-miR-425-5p
- mmu-miR-494-3p
- mmu-miR-541-5p
- mmu-miR-758-3p
- mmu-miR-7b-5p
- mmu-miR-9-5p
